Organism: Mus musculus
Source: miEAA, GO Annotations indirect mature

microRNAs (145):
mmu-let-7b-5p, mmu-miR-107-3p, mmu-miR-10a-5p, mmu-miR-10b-5p, mmu-miR-1187, mmu-miR-1195, mmu-miR-1199-5p, mmu-miR-122-5p, mmu-miR-124-3p, mmu-miR-125a-3p, mmu-miR-1264-3p, mmu-miR-126a-3p, mmu-miR-126a-5p, mmu-miR-129-1-3p, mmu-miR-129-2-3p, mmu-miR-129-5p, mmu-miR-134-5p, mmu-miR-135a-2-3p, mmu-miR-138-5p, mmu-miR-139-5p, mmu-miR-143-5p, mmu-miR-146a-5p, mmu-miR-148a-3p, mmu-miR-149-5p, mmu-miR-150-5p,
mmu-miR-155-5p, mmu-miR-15a-5p, mmu-miR-15b-5p, mmu-miR-16-5p, mmu-miR-17-5p, mmu-miR-181a-5p, mmu-miR-185-5p, mmu-miR-188-3p, mmu-miR-1894-5p, mmu-miR-1896, mmu-miR-1904, mmu-miR-1907, mmu-miR-1912-3p, mmu-miR-1958, mmu-miR-195a-5p, mmu-miR-1983, mmu-miR-19b-3p, mmu-miR-1a-3p, mmu-miR-200a-3p, mmu-miR-203-5p, mmu-miR-204-5p, mmu-miR-206-3p, mmu-miR-210-3p, mmu-miR-211-5p, mmu-miR-2183,
mmu-miR-224-5p, mmu-miR-24-3p, mmu-miR-26a-5p, mmu-miR-296-3p, mmu-miR-298-5p, mmu-miR-301b-3p, mmu-miR-3064-5p, mmu-miR-3075-5p, mmu-miR-3079-5p, mmu-miR-3082-5p, mmu-miR-3085-3p, mmu-miR-3087-3p, mmu-miR-3089-5p, mmu-miR-3092-3p, mmu-miR-3093-5p, mmu-miR-3098-3p, mmu-miR-30e-5p, mmu-miR-3102-3p, mmu-miR-3105-3p, mmu-miR-3106-5p, mmu-miR-3113-5p, mmu-miR-322-5p, mmu-miR-324-3p, mmu-miR-329-3p, mmu-miR-335-3p,
mmu-miR-338-3p, mmu-miR-339-5p, mmu-miR-340-5p, mmu-miR-344d-3p, mmu-miR-344e-3p, mmu-miR-344f-3p, mmu-miR-345-3p, mmu-miR-3470b, mmu-miR-3471, mmu-miR-34a-5p, mmu-miR-34b-5p, mmu-miR-362-3p, mmu-miR-369-3p, mmu-miR-370-3p, mmu-miR-374b-5p, mmu-miR-3963, mmu-miR-410-3p, mmu-miR-412-3p, mmu-miR-425-5p, mmu-miR-429-3p, mmu-miR-434-3p, mmu-miR-449a-5p, mmu-miR-463-3p, mmu-miR-466a-5p, mmu-miR-466b-5p,
mmu-miR-466c-5p, mmu-miR-466d-5p, mmu-miR-466e-5p, mmu-miR-466h-3p, mmu-miR-466i-5p, mmu-miR-466k, mmu-miR-466l-5p, mmu-miR-466o-5p, mmu-miR-466p-5p, mmu-miR-467e-5p, mmu-miR-467h, mmu-miR-497a-5p, mmu-miR-499-5p, mmu-miR-503-5p, mmu-miR-5107-5p, mmu-miR-511-3p, mmu-miR-5113, mmu-miR-5116, mmu-miR-5125, mmu-miR-5132-5p, mmu-miR-5135, mmu-miR-541-5p, mmu-miR-544-3p, mmu-miR-568, mmu-miR-654-3p,
mmu-miR-665-3p, mmu-miR-669a-3-3p, mmu-miR-669a-3p, mmu-miR-669f-3p, mmu-miR-669o-3p, mmu-miR-673-5p, mmu-miR-680, mmu-miR-687, mmu-miR-690, mmu-miR-703, mmu-miR-706, mmu-miR-709, mmu-miR-742-3p, mmu-miR-758-3p, mmu-miR-7b-5p, mmu-miR-804, mmu-miR-876-5p, mmu-miR-877-5p, mmu-miR-9-5p, mmu-miR-98-5p

microRNA set: T cell differentiation in thymus (GO:0033077)
